Organism: Homo sapiens
Source: Harmonizome dataset ENCODE Transcription Factor Binding Site Profiles (part 3 of 3)
Set type: transcription factor binding site profile
Association: gene-transcription factor binding site profile associations by binding of transcription factor near transcription start site of gene in cell line
Measurement: transcription factor DNA-binding by ChIP-seq

Genes, continued:
USP53, IL17RA, ECE2, BLM, SLC43A2, ELOVL1, AFG1L, GPAA1, GLCE, LOC646903, PHF12, BMP1, CCAR2, RPGRIP1L, HYPK, CDC42EP4, KCNAB2, GTF2A1, MIR3153, BRI3BP, CLTA, LOC728730, SMIM26, MIR3913-2, GEN1,
SNHG10, PHTF2, FABP5, ANO8, TMEM150A, PITPNB, DCAKD, MIR2861, LOC644656, LOC143666, ITPKC, SCYL2, LINC01559, TAF5L, TSR1, ACAA1, RIF1, UBA6, TMEM62, BRAT1, MIR7-3, FRG1, SLC35A5, ZNF414, SPAG9,
FNIP1, LMNA, POLE3, AATF, KDSR, FUT2BP, BEND6, DAP3, RXYLT1, SMG5, BAHD1, COBLL1, RCE1, HMGCL, CNNM2, TRMT61B, DENND5B, ALPK1, RECQL4, ZNF564, COIL, RNF145, PRPF40A, TMEM39A, H4C1,
NUBPL, JRK, TFG, AKAP13, SLC27A4, NAA38, EIF4EBP1, ALG14, LYAR, SLC68A1, CUL2, MAPKBP1, ANXA4, SNORD12C, USP4, SRSF10, LOC100507217, CTPS1, TTC27, DLAT, SPRY2, CNST, ELOC, MCRIP2, TMUB2,
ZMYND12, MAP3K8, COQ8B, NAP1L4, FBXW5, ZNF544, UNC45A, RRP12, PSMD6, TMEM126A, FBXO9, NOP14-AS1, TCHP, ZNF45, DNASE1L2, NR4A2, RAD17, FAM241B, PAXX, ZNF517, MVB12A, MIR611, CACNA1S, STX18, FARSA,
ZNF280C, CHUK, KLC2, DNTTIP1, DDX23, KRT80, TMEM39B, DNAJC25-GNG10, MAPDA, NFKB2, SLC38A10, TEKTIP1, SNW1, YWHAZ, GHDC, C9orf85, RAMP1, ATXN7L3, TOR1B, NPDC1, RPS25, GPATCH8, MAN2B2, PSRC1, DTL,
HUS1, GEMIN7, FERMT1, ALDOA, AGAP3, SOCS7, OSGIN1, ACP1, SERBP1, YBX3, MLPH, NPM3, CCDC163, IQCK, MALSU1, MGME1, ANKIB1, SPRYD7, ERN1, OGT, RPL15, PUS1, MRPL33, VDAC2, PNKD,
VPS50, LOC100506804, PTPN11, IRF2BPL, NSMCE2, EIF3K, PALB2, EXOSC8, OBI1, PPP1R13L, PIH1D1, PHKB, RPPH1, RPP38, NXF1, SNORA78, LRRC28, PES1, DIPK2A, NAGPA, CSNK1E, E2F6, PRR14L, LAMTOR5, IPO13,
SF3B3, SPCS1, EIF2B4, METAP1D, TARDBP, MGC72080, TOM1L1, TIGD6, CDK9, IGHMBP2, LOC100507250, APLF, ARIH2, ACADVL, DCLRE1B, PCDHA12, RAD51C, ZNF768, ZNF780A, TMEM11, KIF11, C19orf12, HRAS, NDC1, ARK2N,
EXOC8, RMND5B, SEC14L5, DDX10, CLU, UBN2, LOC554206, SNORD45C, ZNHIT2, NAGLU, RBBP6, LAP3, NHLRC2, FANCF, ZDHHC14, AKAP10, FAM114A2, RAB5C, DCBLD2, NUP88, EXOC3L1, EPRS1, POLR1B, WDR43, ZNF628,
SYCE2, RNASEK, TMEM248, RHOA, FKBPL, TMEM183BP, ADO, DDX11, PIGG, TMEM250, DUSP10, SYNRG, MAGOHB, PSMD3, RPS19, LOC642846, ITSN1, MIR4453HG, OSTC, KCTD18, HNRNPC, SOD2, CIRBP, HBQ1, SPDYA,
CSTF3, GTF2E1, TUBGCP4, RABEPK, GARIN5B, ZNF606, MRPS21, TRIP11, RPF2, SOS2, MMAA, LOC153684, EPHA2, INTS7, CBX3, EHMT1, RPRD1B, SOCS3, POC1A, EXO1, SLC25A4, SUMO1, COTL1, NUDT6, TDP2,
YWHAE, ABCF2, PCBP2, VTRNA1-1, MCMBP, ATRAID, ZNF587, PIBF1, PGRMC1, PIGF, TOMM7, TMEM242, MRPL11, PMPCA, HNRNPU, POLR1E, SREBF2, PTPN2, TUSC1, MIR4500HG, AGRN, RPRD2, URB2, LEO1, CWC15,
XRCC4, MIR1229, BHLHE40, POP4, HEMK1, SCO2, EIF3H, BOD1, SNX16, TSC22D4, PPME1, NDUFA2, ZNF511, FAAP100, FEN1, LOC100505549, DRG1, DICER1, MTERF1, NDUFS3, INTS15, LNPEP, ITCH, CCDC122, ANAPC11,
DPP9, RAB39A, PIP5K1A, KCTD2, CCDC43, GBE1, SMARCD1, TAF1, ABHD14A-ACY1, ZNF251, INTS9, SMC2, RBM3, MRPL9, ITGB1BP1, C14orf119, ARPC1A, GTF2F1, TXNDC9, MFAP3, BOLA3-DT, MTTP, METTL21A, PROX1, FOSB,
MMUT, GGNBP2, KCTD11, CWC22, TRIM47, KAT8, EED, PPP1R8, PRKAR1A, YEATS4, BORCS8, CRYZL1, HIRA, SEMA3A, AMD1, LOC285074, RNF220, KREMEN2, HES4, SLC25A32, LOC374443, CLOCK, MKS1, NUP37, NUP50,
ZMAT5, SETD9, ZNF250, UBALD1, YAP1, TPX2, PPP1R21, CATSPERE, H4C4, WDFY1, ZFYVE26, MTMR10, NEURL2, SOCS4, TIGD1, TIMM8B, SCAND1, DDX11L2, PTEN, CCDC50, BDNF-AS, VGF, CUL7, GAS5, C4orf33,
LOH12CR2, SNX30, APOC1, ODAD3, PLSCR3, CDC26, SHISA4, TSN, SSH3, TMEM184A, ZNF879, USP16, NUP160, ZNHIT6, CD68, NME1-NME2, PAQR4, KAT2B, WDR5, SNRPD3, SDF2, NUTF2, BEST4, MRPL23, ARL15,
FRMD8, ATPSCKMT, ELOF1, TMEM126B, MAX, RPS16, AHI1-DT, RASA1, LENG8, ZNF112, TIPARP, SEC24C, CRLF3, CHST12, VMP1, RUSC2, MARK3, TESK1, DDX54, RUVBL1, TRABD2A, PRDM4, RNPEP, GGA1, C5orf34,
CEP170, FOS, SNORA7A, ING1, COG1, CLP1, SYS1-DBNDD2, SELL, PLAA, FKBP14, DHRS7, SSR1, PRICKLE3, MATCAP1, PHKG2, DPM1, DYNLRB1, DROSHA, ZNF16, MEIOB, TECPR2, UNC50, CEBPD, AHCYL2, TMEM41B,
KRABD3, FAM53B, DLG2, LOC256880, MIR27A, CENPQ, TAFAZZIN, FCHSD2, PARP14, FBXL4, NDUFS1, MIR1181, PSAP, NKAP, CFAP298, CETN4P, MBOAT7, LMX1B, ORC4, FLJ21408, LOC286059, TOP2A, AK3, RNF43, E2F4,
STAMBPL1, PCTP, FBXO28, COG6, VASN, TRIO, ZNF146, MTAP, RNASEK-C17orf49, NCAPD3, C9orf72, PPP2R5E, TRIM68, POC5, SMARCC1, TNFRSF12A, HSPA4, CNP, RNF40, MED15, SNORD58C, TMX3, ZNF596, FMO4, ZFP37,
UTP3, GEMIN6, TRAFD1, FAM78B, ZNF740, SNAPC5, SASS6, SERPINH1, PPOX, SURF6, CDC73, LINC02897, SPINT2, GRSF1, CYLD, DSCC1, CCDC124, PCF11, KIF2C, GSK3A, SLC16A13, ABCE1, SNORD25, CDC45, COA6,
TSNAX, TNFAIP1, ZNF597, CERS5, HNRNPH2, EFEMP2, ZNF502, DBNL, SNORD28, PPP6R1, RRP1, H2BC15, FLNB, VPS36, USP34, TMEM198B, ZNF580, SLC35A3, ATP5PB, BCAP31, LINC00111, MAIP1, ANO6, ELP6, PCDHA4,
ARL1, TNFRSF1A, PPP2CA, APOE, TMEM167A, YTHDF3, TRMO, RNF144B, CENPS, TMEM138, EPCIP-AS1, ZNF205, DCAF13, CFAP410, CEP192, IL18, ZNF598, NHLRC3, WDR33, UPF2, EFR3B, GULP1, SPOP, DCUN1D4, PLEKHG4,
ACTN1, CCDC71, REXO1, CCNDBP1, PA2G4, SLX4IP, WDR75, HELLS, ANP32A, TRAPPC14, SNORD24, MDH1, EID3, PAFAH1B3, NEK8, CFAP36, CBX1, ELK3, MCRS1, CLBA1, HOXB7, SIX5, FEZ2, TIGD4, CBX5,
ACBD3, TRAF7, MED16, BAX, PLEKHA3, LPP, IKBKE, ATAD2B, ADD2, CD320, CCDC138, ZNF786, RDH10, ALG9, ODF2, MIR23A, GSS, C8orf48, AHSA1, HERPUD2, CSTPP1, MIR615, SNORD15A, HEXIM2, HTATIP2,
KLC4, ZNF410, SNORD74, FPGS, COPS7A, TLN1, MORC2, RNF185, FAM219B, RAB3GAP2, TMEM230, TRMT5, FLII, SLC16A14, NUB1, MAT2B, SF3B2, SLC30A9, CPOX, SERINC4, RPS19BP1, EIF5, AGBL3, PPCDC, PEX6,
COMMD10, SUZ12, TASP1, ZCWPW1, SEC62, B3GALT6, IRF2BP2, GRB2, NOPCHAP1, RSRP1, LEKR1, UBXN4, DUSP22, CRTC2, SYAP1, CDK20, TAF5, SYF2, KLHL12, RCL1, RWDD4, SNRNP70, GTPBP2, MIR4738, WDR3,
HSPB9, POLG, STRA13, MYORG, FOXA2, SDHAF3, SMARCA5, KCTD21, FANCA, PMEPA1, TCIM, AQP7, USP6NL, ZNF805, FAM193B, NUCKS1, NCAPG2, COPS7B, PCDHA8, BYSL, WNK1, FTL, ARL6IP4, ADAT3, ACTN4,
TTC1, NAA15, ASB16-AS1, METTL25B, ZNF691, TMED2, ZC3H11A, MRTFA, ESRRA, LDLR, GINS4, WWTR1-AS1, SPTAN1, VPS39, NUDT22, LARP4, FBXL18, RPN2, TRIP4, CARD8, RUMY4, RNPC3, MOGS, CTNNB1, RPL34,
BSDC1, PHYKPL, CLEC16A, CAMK2D, C2CD5, TAF1B, SLC39A11, DOCK4, YIF1A, RAD51L3-RFFL, CD55, MIR4795, DCTN1, LINC00313, CWC25, KLHDC3, ACBD6, SLC26A2, ABHD14A, PRR19, MAP1B, CCNG2, GTF2I, NME2, RARS2,
EIF1, SNX10, SNHG11, POLR1C, SRI, BUD31, CEP57, COG8, BOLA1, PBK, TBCK, MIR3655, CDK5RAP2, ZFP62, JPT1, MANF, ISG20L2, TXNRD1, STIM1, ROMO1, ACO2, VPS45, SPSB3, THRAP3, DUS2,
MDM2, KIFBP, PHF7, MIX23, GPR35, TANGO2, ZSCAN25, WDR4, GARRE1, FUCA1, GET4, THAP11, UBE2F-SCLY, SLC12A2, THAP12, SPNS1, SNAPC4, FERRY3, ABHD11, SKIL, TRAPPC6B, PARN, XPO5, MAP3K7, EEF1D,
PDZD11, TRIM16, ZNF549, MTG2, PMS2P1, EFCAB7, TEAD4, OSMR, FGFBP3, DOCK5, SETD5, CD44, ZNF513, PROCA1, POLR1H, CYP51A1, RGS5, ITPA, BCS1L, NFKBIE, HEXA-AS1, SF3A3, DHTKD1, HOXA1, NDUFB7,
POLR2E, PLK2, YWHAQ, IREB2, STXBP3, STARD10, CCT7, RPL39, SELENOS, ABCD4, SEC23A, ZBED8L, ESYT2, UBE2Z, CARS1, ERLN, NUCB1, HIPK1, TBX20, DCP2, APBB3, SLC39A9, TGDS, PLEKHJ1, DGKE,
TUG1, PARK7, LRRC41, RASSF3, RTCB, PTH2, AMIGO2, CHMP6, GOLGA4, LOC100506713, BCDIN3D, HCFC1R1, EAPP, ASH2L, PPM1G, FAM111A, C11orf65, POLR3K, NDE1, MRPL2, CNOT11, PEPD, ZNF143, SLC71A3P, STYX,
WDR62, RNU12, ID3, TANGO6, DOLK, DRAP1, CARD8-AS1, ECHDC1, PGAM5, GRM1, SPRED1, PROCR, MTIF2, CYP2S1, MARCHF5, NUDT2, ATP1A1-AS1, PCNX3, SDSL, NEK4, SNHG7, RETSAT, ZNF470, DHRSX, TUSC2,
FADD, CCDC90B, ZC3H13, ZNF839, RABIF, JKAMP, C16orf46, GIT1, ROM1, CHEK2, ETV3, ATG14, DNAJB11, ATP6V1A, POLD4, TTK, BFAR, NOB1, N4BP2, FASTKD4, MMADHC, CAB39L, KCTD9, YY1AP1, ZNF652,
HAUS6, PSMD8, RIC1, BECN1, PPP1R14A, DUSP1, SNORD88B, MBD2, SUPT7L, AARS1, RNF167, HDLBP, BAIAP2L1, ITPR1, SUGCT, ZNF776, SPATA17, WDR5B, NUDT17, SYCP2L, ETFB, MIR181A2HG, USP43, DYNC1I2, EIF2AK3,
INTS1, DNAI1, ENOX2, PNPLA2, TMEM234, NUAK2, CSGALNACT2, PNRC2, WDR1, PLAUR, RTN4, BRD10, CNOT12, ID1, HSPE1-MOB4, PEX11A, MELK, ZNF274, ATP6V1G2, BBS10, CHMP2A, CACNB3, C3orf18, PI4KA, CALM2,
NCOA7, ADAT2, HDAC8, AP2M1, ZNF398, C6orf52, JRKL, PLEKHG2, CREBRF, GJC1, EPHB4, GPATCH2L, SNORD22, RABGAP1, SMG6, RIOK3, PCBP1, SDR39U1, CCT5, AIG1, TCEA1, MPND, LINC00473, SNRNP27, RPL28,
MRPL1, KNOP1, RTRAF, SMC5, WASHC2A, H2AX, ZNF160, BRPF1, ZNF286B, TMED7-TICAM2, RBM48, LOC100505666, BOP1, YKT6, TATDN2, ZDHHC7, S100A1, CHERP, GUSBP11, ZNF354B, TRAM1, PTRH1, WDTC1, IPO8, POLE4,
TCEANC, ICE1, AKR1B15, PRORSD1P, NCEH1, TAF11, TSKU, TTF2, TPCN1, GRIN2D, LAMA5, TEDC2, CD300LG, PODNL1, SEC16A, GNG13, GSTZ1, FSCN1, MEPCE, GDE1, MRPL35, SLC50A1, EHD4, EEF1AKMT2, OGDH,
ZNF391, CCT4, HDGF, NMI, FOXN2, SMG7-AS1, ARPC5, MAP4K2, BAIAP2, THOC6, CHMP4A, METTL2A, MTCL3, NAA80, SLC5A6, TRIM33, CD164, SEC24A, ATP5PF, ZFAS1, CCDC57, ATP6V1H, EIF4B, STK40, ZSCAN12,
WARS1, KRT10-AS1, TRUB2, REPIN1, TPM1, HDAC1, MAP3K13, SGMS1, H2BC11, INO80E, ZFP1, RUVBL2, SLC39A1, AMZ2P1, DRC8, CCDC38, MYADM, TTLL11, BAD, ATP2A2, ZBED6, H4C8, ZBTB3, ZDHHC12, VIPAS39,
SEC13, SEC11A, SF3A2, API5, C2CD3, DCAF5, PRDX3, RAB5IF, PPP4C, TLE6, GEMIN4, SNORD81, SACK1E, HRH1, C1QBP, ARHGAP22, ISY1-RAB43, FOXC1, ATG7, ZNF575, PRKAR1B, EID2B, DAB2, CYBC1, CFAP61,
PITPNA, SYCE3, C8G, SPATA2L, GTPBP10, ZNF518A, PABIR2, UBTF, MAPK14, PDE12, RELB, CATSPERD, ANAPC16, SNRPF, RBMX2, ZNF248, GPR32, GNS, NDOR1, CEP295, SOS1, PPIL1, HSPA9, H2BC5, MAGEH1,
GLRX2, NUFIP1, SLC52A2, LZTS2, C1R, DESI1, MIR150, VCL, PEMT, RBMXL1, ACOT8, FSTL3, MPI, MED14, UBB, TWNK, KICS2, RNF130, ZNF770, FAN1, ZC3H15, CSPP1, PCM1, KHNYN, SLC33A1,
METTL5, PCDHB2, ANKRD2, LSM5, CSNK1D, KNSTRN, KDM8, EEFSEC, HMGN2, TRAPPC1, TRAF6, PAN2, H2AC6, ZCRB1, PPP3CB, STK38L, KLHL7, HSBP1L1, TSTD2, VKORC1, NOC2L, EMD, TTC13, PDCL3, MST1,
GRN, MCM10, MIF4GD, IFT140, CENPK, MBLAC2, ZNF394, ASTE1, GIGYF2, IGFLR1, S100A10, PWP2, TMED7, DENND3, ARRDC1-AS1, UFL1, KBTBD7, MXD1, MBLAC1, CPEB4, LOC730102, C1orf74, ACOT13, H4C5, ULK4,
NSMCE1, SMIM20, RILPL1, TATDN3, YTHDC1, SENP3-EIF4A1, NDUFB1, ADK, DCTN4, TSLIG1, AURKB, AP3M2, AP2A1, CNOT6, ATF7IP2, WWP1, ARID2, PCGF1, CDC25B, C9orf163, IFT52, NELFB, SURF2, CDC20, NIF3L1,
ATG5, COX20, SPRED2, URM1, HLTF, H2BC4, GALM, RPL22, KLHL15, LUC7L3, ZNF184, SPATA2, DCAF10, SLC9A1, RFC2, PDIA4, MOB1B, WRAP53, ZNF7, LOC100131655, LOC644961, HNRNPA3, CMTR1, PAPOLA, FRYL,
EIF5B, QSOX1, LRRC42, COMMD4, LOC728752, TRAIP, PRUNE1, CCDC28A, CEBPB, ARHGAP1, JPX, LOC113230, KLF16, FBXL9P, SIRT2, TPI1P2, SPR, HELB, PSMB4, MEF2A, CFLAR, SCARNA2, P3H1, ZNF260, ETV1,
CHMP4B, SNORA17A, WWOX, ACD, OXNAD1, TM4SF1, NNT, DFFA, NDUFAB1, MINPP1, ZNF589, NEURL3, CLUH, KIF14, C17orf58, TDRKH, ZNF37BP, CBR4, ZNF222, SNUPN, MYD88, HYCC2, DDX50, SIK2, ZNF76,
APAF1, CLPX, UBR7, DORIP1, AIFM1, PANK2, ZNF774, ZKSCAN3, SLC4A2, NUP107, SCNM1, ADPRM, PLOD2, KDM1A, SAE1, FANK1, AKIP1, SPATA7, PROSER3, CHCHD2, CCDC51, TTI1, PAN3, CCDC184, SPMIP4,
RPS14, STAG3L4, ZNF613, ASAP1, MRM3, DNAAF11, REXO4, CCDC150, WBP1L, PPIL4, CES2, SETD3, ZNF780B, YBX1, TMEM68, MAN2C1, TINF2, WAC, TUBG1, ETFDH, MAEA, PPP3R1, FBXO46, ZNF707, OGG1,
NPRL3, SIRT6, UVRAG, PPRC1, PATL1, FIZ1, MMAB, RAB14, TBC1D8, TMUB1, LEPROTL1, TAF1C, PPP2CB, ZNF615, ZCCHC8, ZBTB11, IMPDH2, CACNG6, NGDN, IMP4, METTL6, RFC5, YIPF1, IER5L, EID2,
BLOC1S5-TXNDC5, MAP4K1, NFKBID, H4C9, MIS18BP1, RTL8A, IDH3G, MTHFD2L, CITED1, FAM120A, TMEM9B, ZNF43, GJC3, NCLN, NOTCH1, LOC100288846, WDR45B, RPL22L1, ALKBH1, H1-2, SRRM3, RPP38-DT, RAD21-AS1, ZNF252P-AS1, SPECC1,
METTL8, PLEKHH3, PWWP2A, SYVN1, SPATA33, PIGH, ZNF200, LY6K, RPL7A, RAI1, IGF2BP1, TRAPPC12, PDP2, PEX10, SMURF1, CLPTM1, LMTK3, UBE2V2, TROAP, GOLGA1, AP1S2, ALKBH3, MDH1B, TMEM223, QTGAL,
ABHD14B, ZNF420, TMBIM4, SNORD57, DBI, ZNF70, PTBP3, ENO1-AS1, SNX29, RIC8B, DDX24, NDRG1, RCHY1, NASP, HCFC2, GLI1, FOSL1, FANCG, TBC1D16, TOR4A, F11R, PPHLN1, BIRC6, MYRF-AS1, TMEM123,
ZNF527, MTMR14, DARS2, RBM12, CPSF7, SHARPIN, LINC00273, GOLGB1, EIF3I, IMPA1, RPL23A, CEP20, NRTN, SUSD1, TRMT112, WDR90, LHX1, RPS13, SRPRA, ENDOV, MGA, NUP58, WDR83OS, FEM1A, HNRNPR,
ZNF256, DHX40, ANKRD18A, CHD1L, ZNF416, ZBTB25, IFT22, SLC38A9, RBBP5, SRCAP, RAB10, BIN3, ZNF425, HCG18, LEPROT, MIR3124, ZNF777, LOC100289495, CENPS-CORT, CCZ1, ZNF207, CDK5, STPG2, PDLIM7, EMC6,
DFFB, RIMOC1, CITED2, HMG20B, AP1S1, IDNK, SNF8, CYCS, TLNRD1, TNS4, SNRPD1, KEAP1, CUL3, IAH1, NUDT21, FER, CHMP4C, PRDM5, STIP1, ETF1, IRF7, SNX17, TPM2, FAM222A, ADGRE5,
PLS1, CHD8, NSMCE3, NDUFAF5, ZKSCAN5, ZNF629, FGF8, TCERG1, NOC4L, GLIPR1L2, CAV1, MPPE1, LYSET, TXNDC11, TBX18, CCDC87, NOL8, APEH, TMEM127, MSL1, ING4, LINC02870, SIPA1, HMMR, CDK5RAP1,
SNX3, EFCAB13, SNHG29, TRAF4, XKR9, GPR108, ABCB10, CCDC137, KATNBL1, DEDD, TEX14, ABCA7, CPSF3, ESCO2, DPYD, KATNIP, ALG3, CIB1, RPS21, BBS4, ZDHHC24, THAP7-AS1, MIR3190, LCMT2, ZNF446,
MRPS15, ANKRD20A4P, CNDP2, UBL5, FKBP15, SLC35E3, SLC7A5, FRG1BP, CEP135, SENP7, BTF3, AQR, SNORD99, SENP5, RNF8, BMS1P4, MIR4690, NAPG, SAXO6, PLPBP, EFCAB11, LOC100506207, PDPR, TRMT1, SPRYD3,
WDR45, ENKUR, NCAPH2, MALL, MAP1LC3B, GJD3, METTL9, CHAC2, HNF4A, LOC100505715, ZNF230, METTL18, SAC3D1, MSL2, NPR2, PQBP1, ZFP30, NUP133, MMS19, PON2, NSUN4, IPPK, RBM34, ZNF782, OGA,
MAP3K5, XPO6, PLPP3, CCDC106, MKRN1, SNORD29, PIP4K2C, DNAJA1, CCT3, CMTR2, YBEY, TSPAN15, DNAJC16, ARL4A, WDR59, PLPP6, SNORA70, ELK4, KLHL17, SH2B1, CBFB, WWC1, STRIP1, CZIB, RCOR1,
DARS1, GPBP1, PPP1R37, TRRAP, MIR4531, HEXA, ITGB1, CNPPD1, MIR4727, CLDN23, FBXO33, SSNA1, INPPL1, TMED1, SNX19, ZNF354A, NTMT1, SKA2, TRMT6, ATAD3A, BET1L, MIR3651, TGFB1, MAPKAPK5-AS1, AGBL2,
MYPOP, ROPN1L, ATXN3, ITPR3, ADAT1, ZNF276, PRKAB1, TNFRSF10D, STAG3L2, ORMDL2, ZNF836, PRMT3, PSMC1, NEMF, DENND6B, ARFGAP1, ZNF229, NOL12, MIR4515, TMEM179B, GRIPAP1, BUB1B, AKAP17A, PILRB, GOLGA2,
CLHC1, PDXDC1, TSEN15, YY1, H2BC17, TTC28-AS1, SDAD1, PPAN-P2RY11, PDCD4, LOC81691, INIP, COXFA4, LPIN3, ERBIN, SPTLC1, ZBTB48, UEVLD, TSEN34, UCK2, CDK13, DDAH2, NDUFB8, DECR2, METTL2B, MAP3K10,
RPL31, ZC3HC1, FBXW4, ALKBH6, RITA1, EPN1, ZNF408, PSMC3, DNAJC25, POLD3, PPP2R3B, ADI1, AHCY, MRPL38, LCLAT1, BCKDK, POLR3A, AP3M1, CCDC12, STRADB, BRME1, DCTN2, ZFP91-CNTF, LSM10, CUL4A,
VPS41, CTNND1, COX14, MED19, PIGO, TRIM37, PCID2, ZNF860, NOXO1, PNN, DBIL5P, ARID3A, PFAS, RPL32, POLR2C, DHX33, IFT70B, MAP3K3, PPCS, ETFRF1, ZNF764, PMM2, HPF1, CRABP2, FYRD1,
CSNK2A1, PRMT9, SLC30A5, NMNAT1, MAGI2-AS3, ANGEL1, TTLL3, MEA1, DNAJC27-AS1, SHPK, RECQL, CEP290, UQCRC2, MKNK1, STAT1, NR2C2AP, DPP3, PTMS, NME1, RHBDD1, PTPN6, SNORD75, CXorf38, SLC25A25, CKS1B,
CDNF, ARMC5, CYB561D1, POLR3D, PHF23, TMEM160, LINS1, GID4, ZFAND3, KBTBD6, PLCD3, GALNS, SNRNP25, QNG1, LOC339803, CALM3, ZNF510, DCP1A, LOC100132356, ORMDL1, TIMELESS, NEU3, TRIM16L, SMIM15, MKKS,
GET3, NVL, NT5C3A, PLK3, BBS9, LGALS1, USF2, STK36, EIF3A, ZFP36, TTLL5, ZFAND2B, LENG9, TMCO6, MIR375, PRRC2C, SLC39A6, RBCK1, OCIAD2, C1GALT1, PSMB2, SNORA17B, F2RL1, GOLGA5, SEL1L,
PPIC, DOLPP1, ZNF148, TSNAXIP1, ZNF114, LAMTOR4, XXYLT1, PRPF6, SFXN5, C9orf78, SNORD2, TPI1, TDRD3, TUBGCP6, UBAP2, TRIM56, PRPF38B, KRCC1, MTMR2, RPL27A, MIR423, RMI1, DNAJC30, EIF3G, LIN54,
FAM185A, ZACN, ELMO1, HNRNPA1, SYNJ2BP, USPL1, TACO1, NIPSNAP3A, MRPL42, SPACA5, CARF, FAM24B, SP100, HOXB9, PPP6C, MIR3178, ZNF337, UTP15, CD63, PITHD1, SNORD42A, RPS2, ZMYM5, ARL2-SNX15, CIMIP5,
RMND1, TRMT2A, SPIDR, UBE2B, YIF1B, KAZALD1, COX6C, ATG12, LOC100506844, DHRS13, C2CD2L, DHX30, ARFGAP2, MAPK7, CCDC77, SMC6, DDHD2, FBL, TTC14, SEPHS2, SLC35B1, RIT1, KLHL2, OTUD7B, ZGPAT,
PI4KB, IFT70A, C12orf43, RALGDS, COG2, SYNJ2BP-COX16, CRACR2B, RPL5, UBAC2, PRADC1, CCDC71L, CHST14, NIPBL, FAM20B, TAF9, UBL7, PGAP3, PTGES3, IKBKG, INAVA, EIF2D, TFEB, ZNF638, ARHGAP19, HDAC3,
HINFP, OFD1, QTRT2, GTF2H3, SETDB2, RHOF, MYNN, MIR638, TBPL1, PYCR2, LMF2, QRFP, WDR35, CTU2, DENND1B, ANKRD37, PRKN, C11orf71, FAABTP, DYNLT2, SLC25A13, DHX38, SPRYD4, CDC123, OSGEPL1,
MIR4781, RPL32P3, SNORD49B, CYSRT1, C2orf76, STK11IP, CCDC40, CCNO, SMU1, UTP18, EIF4G1, UQCC3, SRSF1, HMGCS1, SPATA12, OGFOD3, RPL30, WEE1, ARFRP1, ANTXR1, VPS8, EDEM2, FKTN, MIR191, NOP53,
ADPGK, SP3, ODAD1, INTS2, SMNDC1, GFUS, GTF3C5, DENND4B, RPS6KB1, MIR3928, ZKSCAN4, RRAGC, SMIM12, KCTD15, AJM1, MALAT1, EGR1, RNASEH2C, PLD1, DNAAF3, RBBP4, SF3B5, ACOT2, SMG1, XRRA1,
TIMM10, HCFC1, H2AC11, SIRT7, HNRNPAB, MAP1LC3C, TUT1, CLASRP, RPS6, DMAC1, COX7A2, SNORD54, PIP4P2, POLR2J2, TLCD1, KIF23, MIR4664, RBM45, IPO7, NPY4R, PSMD1, SERINC1, GFOD2, LONP1, HSPA6,
CFAP46, IZUMO1, CNNM1, GADD45B, CLASP1, ALKBH2, SPTLC2, MRPL21, SMC4, FAM219A, PDSS1, GANC, JADE1, GRHPR, GTF2B, GABPA, LOC100287042, ARFIP2, TIGD2, MIR3180-5, ZNF367, ZNF175, SEMA4C, TEX10, ZNF675,
NFU1, FJX1, LINC00525, CEP164, ZKSCAN2, VRK1, FBXO15, COPE, VCPKMT, DCUN1D2, EXOSC2, AIDA, TLE1, KRABD4, SNORD36B, ASH1L, RRN3P1, CFL1P1, KCTD5, RPL17-C18orf32, NUDCD1, MBD3, BUD23, MRPS18C, PHF5A,
GPALPP1, MTCH1, SLC22A4, OAZ2, WDR11, REPS1, DERL2, PLOD3, IL17RC, WBP2, PAICS, LAMTOR3, WDR41, GGCT, UTP4, GSPT2, MED25, TMED4, USP5, C3orf38, JMJD6, FOXRED1, ARPC4, NFIA, POLR2H,
MTM1, CYB561A3, SLC25A35, TMEM51-AS1, TOPORS, INKA2, PAWR, FAM53C, BANP, RB1CC1, BAZ1A, SNORD59A, RPL13, TEAD2, SPOPL, PRIM2, CAPRIN1, ZSWIM8, APOBEC3B, UQCC5, DENND2B, DEF8, H1-3, PRPF19, NR5A2,
PPP1R3D, TATDN1, ZNF33B, PPP1CC, DHX29, PTGS2, NDUFB2, SH3GL1, SERPINI1, NOP10, SAV1, WIPF2, CYC1, PSEN1, ZNF233, TNFRSF10A, MYBBP1A, ERCC4, COMMD5, HARBI1, DNLZ, LOC283922, RALGAPB, ABCA5, IL11,
FRS2, ANKRD20A3P, HNRNPUL1, ZMPSTE24, SLC25A19, C19orf44, TIMP1, PTPN12, XAB2, AGPS, AARS2, ANKRD42, USP30, NDUFA3, NEDD8-MDP1, MORN2, TMEM168, SMAD3, HSPB1, RPL35, PSD, USP31, FHOD1, GRPEL2, EXOG,
ZC3H10, SNORA67, CYBA, ZNF507, EPB41L4B, GSE1, USP40, RBM33, RNF216P1, NSRP1, RSL24D1, IQGAP3, UBAC1, ATXN2L, TM7SF2, RPAP1, G3BP2, RSPH6A, C12orf60, PIP4K2A, IMP3, RIN3, MC1R, SYT5, PRKRIP1,
PIK3R4, SNORD48, FAM174A, MRPS12, TMEM80, C19orf25, RELCH, DHX36, CAPS2, NR1H3, CEPT1, POFUT4, PTAR1, AAAS, CNTD1, ARFGEF2, FANCM, MIGA1, NRBP1, SGSM2, NFYC, TDRD7, WDR12, ITGAV, SUCO,
ADPRS, ZNF326, RAMAC, PEX19, ZBTB45, DCP1B, RAD9B, RIC8A, LINC00339, HNRNPA0, GNG11, MRPS7, ETFA, CEP350, ATF4, SPHK2, DERL1, BCL2L2, POLR3H, MIEF1, RAD23B, WSB1, MYCBP, ATOSA, AP5Z1,
H2AZ1, FNDC8, NARF, CEP97, MDC1, SNRNP35, SLC35F5, ESF1, NUP214, MIR4651, EPS8L2, TSC2, SH2D4A, TMCO4, H3-3B, CDK17, R3HCC1L, NDUFS7, MNX1, PPP1R7, LSM3, ZNF595, BNIP1, PNO1, PDCD10,
ZNF138, POGLUT1, MYLK4, CDH24, APLP2, ANKRD11, KDM4A, MEF2D, UBR2, TMEM192, GCLM, AADAT, MOB4, SPSB2, AZI2, FAM227B, RPS15A, STX7, PDCD11, MIR4687, ESCO1, DEPDC4, TCF3, TRIM35, MTX1,
LINC02210, THOC3, ODR4, CHCHD1, SCN3B, GATD3, FAM50B, MTX2, FRA10AC1, CSTF2, TANK, CDCA5, MIA2, RSPH1, YWHAG, RRM2B, ESPL1, ZCCHC7, MED31, CCNB1IP1, FBXL15, SFT2D1, ANKEF1, ZNF226, TUBGCP5,
BCL10, SHTN1, ELAVL2, KMT2E, INSIG2, PCNA-AS1, AMIGO3, SAR1B, SNX15, C1S, LPCAT3, MTR, KDM5C, ABITRAM, GTF2A2, ARHGAP19-SLIT1, PTGR2, MPZL1, ZNF74, DAZAP2, GTF2H2C_2, MFSD12, GPRC5C, FBXL19, INCENP,
TTC8, FRAT1, POLDIP3, DDOST, THAP5, FXYD5, PAK1IP1, PGBD2, UBP1, NMRAL1, EIF2B1, NEDD8, MTX3, RRAS, CCDC88A, UBE2G1, TAF7, PPIH, ZNF121, ADCK1, ELP3, SECISBP2, ZNF845, PRMT7, MCM8,
TRNAU1AP, NUF2, EMC1, MIR320A, NFATC2IP, TMEM33, LOC100131691, MIR4434, MZB1, LOC100270804, ANAPC13, COA5, CDIN1, THEM6, PARD6B, LOC100506746, RPH3AL, EXOC5, POLE, SNORD76, OSBPL7, TSPAN6, CYB5B, UBALD2, PCBD2,
ZNF33A, TM9SF4, RHOT1, RACGAP1, SNORD60, STMP1, TRMU, CDK12, KLC3, SF3B1, EXD3, RILP, CTBP2, HNRNPF, CSNK1G2, CDPF1, CEP104, SLC25A1, HADHA, MIR4754, GALE, ZNF490, CENPC, MIR497HG, PRPF8,
SIK1, GINS3, PHRF1, FASN, RMDN3, DXO, SPIN3, INTS12, COPS9, WDR55, FAM86HP, CREB3, TSPAN9, PSME3IP1, PUS7L, SNAP47, RDM1, CHM, LOC100507634, CSDE1, SUFU, RBPJ, LSG1, FICD, WBP11,
FGL1, SMIM7, MLST8, SLC61A1, TADA2A, ASB7, SERTAD1, RTEL1-TNFRSF6B, B3GNT1, NAPA, CHPF, PAPPA, OMA1, CDC7, MAFG-AS1, CASC2, ARL6IP1, SNORA68, LOC100287036, LRRC57, FAM218A, TTF1, PMM1, TMEM144, C15orf40,
RIOK1, NONO, FZD2, HDAC6, CMC1, SNORD68, PHAX, PJVK, NAMPT, RPL13AP5, TBC1D20, BRICD5, FBXW11, CFAP65, DSTN, STK32B, COA4, RNF24, HIGD2B

Set: ELF1_A549_hg19_2
